Pathway: Lepirudin Action Pathway
Species: Rattus norvegicus
Database: SMPDB, Enrichment Map gene sets
Identifier: SMP0000278
Note: members projected from human orthologs

Genes (18):
F12 Fgg F3 F7 F9 F13b Fga Fgb F8 F2 F13a1 Plg Ggcx F10 Plat Col1a1 Vkorc1 Klkb1
